Organism: Xenopus tropicalis
Source: Alliance of Genome Resources disease annotations
Evidence codes: IEA electronic annotation

Associated genes (1):
- cntnap2 (contactin associated protein 2): implicated via orthology, IEA based on CNTNAP2 (Hsa)

Disease: social phobia
A phobic disorder that involves social anxiety occurring only in specific public or social situations, interactions with others or being evaluated or scrutinized by other people.
Identifier: DOID:11257
Synonyms: social anxiety disorder; social anxiety disorders; social evaluation fear; social evaluation phobia; social phobias; sociophobia
Parent terms: is a phobic disorder
